Organism: Homo sapiens
Source: DSigDB
Evidence: PubChem bioassay activity

Targets (3):
- AVPR1A (arginine vasopressin receptor 1A)
- DRD2 (dopamine receptor D2)
- OXTR (oxytocin receptor)

Compound: Angiotensin IV
